Set: WP_KCNQ2_RELATED_EPILEPSIES
Species: Homo sapiens
Database: MSigDB 2026.2.Hs, WikiPathways
Description: KCNQ2 related epilepsies
Exact source: WP5360

Members (19):
AGTR1, AKAP5, ANK3, BACE1, BDKRB2, CALM1, CHRM1, CSNK2A1, ITPR1, KCNQ2, KCNQ3, P2RY1, PLCG2, PPP1R10, PPP3CC, PRKACA, PRKCA, SCN1B, STX1A
